GO term: GTP metabolic process
Species: Bos taurus
Database: Gene Ontology annotations
Description: The chemical reactions and pathways involving GTP, guanosine triphosphate.
Identifier: GO:0046039
Synonyms: GTP metabolism
Parent terms: is a nucleoside triphosphate metabolic process; is a purine ribonucleotide metabolic process; is a purine ribonucleoside triphosphate metabolic process
Child terms with annotated genes: GTP biosynthetic process (10)
Aspect: biological process
Evidence codes: IEA electronic annotation; ISS sequence or structural similarity

Genes annotated directly (2):
- GTPBP1 (GTP binding protein 1): involved in, ISS
- RAN (RAN, member RAS oncogene family): involved in, ISS

Genes annotated directly: involved in, IEA (7):
- AMPD2 (adenosine monophosphate deaminase 2)
- MFN1 (mitofusin 1)
- AK4 (adenylate kinase 4)
- AK3 (adenylate kinase 3)
- LRRK2 (leucine rich repeat kinase 2)
- AMPD3 (adenosine monophosphate deaminase 3)
- RAB23 (RAB23, member RAS oncogene family)

Further genes annotated to more specific terms (10):
IMPDH1, NME7, NME3, NME2, IMPDH2, NME5, NME9, NME1, NME4, NME6
